Spinal muscular atrophy with respiratory distress type 2
Homo sapiens, Orphanet rare diseases and associated genes

Spinal muscular atrophy with respiratory distress type 2 is a rare, genetic, motor neuron disease characterized by progressive early respiratory failure associated with diaphragm paralysis, distal muscular weakness, joint contractures, and axial hypotonia with preserved antigravity limb movements. Phenotype overlaps considerably with SMARD type 1 but is differentiated by a mutation in a different gene.

Identifier: ORPHA:404521
Parent terms: is a X-linked distal hereditary motor neuropathy

Associated genes (1):
- LAS1L (LAS1 like ribosome biogenesis factor): disease-causing germline mutation(s), PMID:24647030
